Set3 complex
Homo sapiens, Gene Ontology annotations

A histone deacetylase complex that is involved in transcriptional regulation. In S. cerevisiae, this complex consists of Set3p, Snt1p, Hos4p, Sif2p, Cpr1p, Hos2p, and Hst1p.

Identifier: GO:0034967
Synonyms: HDAC3 complex; SET3C
Parent terms: is a histone deacetylase complex; part of nuclear chromosome; part of chromatin
Aspect: cellular component
Evidence codes: IBA biological aspect of ancestor

Genes annotated directly (2):
- SETD5 (SET domain containing 5): part of, IBA
- KMT2E (lysine methyltransferase 2E (inactive)): part of, IBA
